normal protein phosphorylation during nitrogen starvation
Schizosaccharomyces pombe, PomBase single-locus phenotype annotations

A cellular process phenotype in which the phosphorylation of one or more specific proteins, or of specific protein sites, is normal (i.e. indistinguishable from wild type) when the cell is subject to nitrogen starvation.

Identifier: FYPO:0005035
Synonyms: normal protein phosphorylation during nitrogen depletion; normal protein phosphorylation during nitrogen deprivation
Parent terms: is a normal protein phosphorylation
Child terms with annotated genes: normal phosphorylation of RNA polymerase II C-terminal domain serine 5 residues during nitrogen starvation (1); normal phosphorylation of RNA polymerase II C-terminal domain serine 2 residues during nitrogen starvation (2)

Genes whose perturbation gives this phenotype (14):
- par1 (serine/threonine protein phosphatase PP2A regulatory subunit B-56 Par1): par1delta (deletion, Western blot assay) PMID:32361273
- ssp2 (AMP-activated serine/threonine-protein kinase catalytic subunit Ssp2): ssp2delta (deletion, Western blot assay) PMID:29079657
- gtr1 (Gtr1/RagA G protein Gtr1): gtr1-S16N (amino_acid_mutation, Not assayed or wild type, Western blot assay) PMID:29199950
- ppe1 (serine/threonine protein phosphatase PP6 catalytic subunit Ppe1): ppe1+ (wild_type, Overexpression, microscopy) PMID:26152587
- tor1 (TORC2 serine/threonine protein kinase Tor1): tor1delta (deletion, Western blot assay) PMID:20144990
- ste20 (target of rapamycin complex 2 subunit ste20): ste20delta (deletion, Western blot assay) PMID:20144990
- cgs2 (dual-specifity cAMP/cGMP phosphodiesterase Cgs2): cgs2delta (deletion, Western blot assay) PMID:29079657
- sds23 (protein sds23): sds23delta (deletion, microscopy) PMID:26152587
- tap42 (TAP42-like family protein): nmt41-tap42+ (wild_type, Knockdown, Western blot assay) PMID:29079657
- cek1 (serine/threonine protein kinase Cek1): cek1delta (deletion, Western blot assay) PMID:26776736
- sty1 (mitogen-activated protein kinase Sty1): sty1delta (deletion, Western blot assay) PMID:20144990; sty1delta (deletion, Western blot assay) PMID:29079657
- cdc2 (cyclin-dependent protein kinase Cdk1/Cdc2): cdc2-1w (amino_acid_mutation, Not assayed or wild type, Western blot assay) PMID:25639242
- rhb1 (Rheb GTPase Rhb1): rhb1-S16H (amino_acid_mutation, Overexpression, Western blot assay) PMID:20144990; rhb1+ (wild_type, Overexpression, Western blot assay) PMID:20144990
- cgs1 (cAMP-dependent protein kinase regulatory subunit Cgs1): cgs1delta (deletion, Western blot assay) PMID:20144990

Further genes annotated to more specific terms (3):
- lsg1 (Lsk1 complex gamma subunit lsg1)
- mei2 (RNA-binding protein Mei2)
- ste11 (DNA-binding transcription factor Ste11)
